Slc18 family of vesicular neurotransmitter transporters (SLC18)
Drosophila melanogaster, FlyBase gene groups

Identifier: FBgg0000675
Parent terms: subgroup of Transmembrane carrier proteins (SLC)

Members (3):
- prt (portabella)
- VAChT (Vesicular acetylcholine transporter)
- Vmat (Vesicular monoamine transporter)
